Organism: Rattus norvegicus
Source: Alliance of Genome Resources disease annotations
Evidence codes: IEA electronic annotation

Associated genes (1):
- Epcam (epithelial cell adhesion molecule): implicated via orthology, IEA based on EPCAM (Hsa), Epcam (Mmu)

Disease: congenital diarrhea 5 with tufting enteropathy
A congenital diarrhea characterized by intractable diarrhea of infancy with villous atrophy, absence of inflammation, and intestinal epithelial cell dysplasia manifesting as focal epithelial tufts in the duodenum and jejunum that has material basis in homozygous or compound heterozygous mutation in the EPCAM gene on chromosome 2p21.
Identifier: DOID:0060776
Synonyms: congenital diarrhoea 5 with tufting enteropathy; congenital familial intractable diarrhea with epithelial or epithelium abnormalities; congenital familial intractable diarrhoea with epithelial or epithelium abnormalities; congenital tufting enteropathy; CTE; DIAR5
Parent terms: is a autosomal recessive disease; is a congenital diarrhea; is a Malabsorption Syndromes; is a Infantile Diarrhea
